# COMPOUND 25 [PMID: 17935989]

Organism: Homo sapiens
Source: DGIdb

Targets (9):
- CHEK1 (checkpoint kinase 1): inhibitor; GuideToPharmacology
- FLT1 (fms related receptor tyrosine kinase 1): inhibitor; GuideToPharmacology
- MUSK (muscle associated receptor tyrosine kinase): inhibitor; GuideToPharmacology
- NEK11 (NIMA related kinase 11): inhibitor; GuideToPharmacology
- NEK3 (NIMA related kinase 3): inhibitor; GuideToPharmacology
- NLK (nemo like kinase): inhibitor; GuideToPharmacology
- SRPK3 (SRSF protein kinase 3): inhibitor; GuideToPharmacology
- STK31 (serine/threonine kinase 31): inhibitor; GuideToPharmacology
- WNK2 (WNK lysine deficient protein kinase 2): inhibitor; GuideToPharmacology
